# INSRR human kinase ARCHS4 coexpression

Organism: Homo sapiens
Source: Enrichr library ARCHS4 Kinases Coexp
Set type: genes whose expression correlates most with the named gene across public RNA-seq samples
Resource: http://amp.pharm.mssm.edu/archs4

Genes (299):
H1-9P, CTD-2200P10.1, KIF2B, HRH3, GOLGA2P11, SPATA31A5, TPD52L3, LRRC74A, TRMT5, SBK3, MTCL2, CLEC18A, VAC14, TTLL8, ALK, ATP10D, STARD9, KCP, TEKT5, ANP32AP1, MS4A2, GTSF1L, MICAL3, ZKSCAN7, GTF2IP20,
COL5A3, ZNF585B, AC004987.9, RNASE2, IQCN, RP11-104H15.12, RP11-29O13.1, POU2AF1, FAAP20, NMNAT1, RP11-1023L17.2, LRRC37A6P, AKAP4, RP11-822E23.6, RP11-124L9.2, PIK3R6, LHX8, TEDC1, MYO15B, KIF26A, SPATA31A6, CYP11B1, RP11-43D4.2, MECP2, AC004985.12,
OR2H1, GARIN1B, RP11-244K5.6, SPMAP2, TBC1D3B, CABS1, RP11-216M21.1, KCNE1, SPANXN2, HMBOX1, CBFA2T2, TUBGCP4, POM121L14P, PRR36, SRRM5, CLC, CCDC188, TBC1D28, RAD21L1, C22orf46P, SPATA12, GTF2IP13, RP11-112N23.1, SPATA31D1, RP11-848G14.5,
WHRN, ATXN3, CTA-246H3.8, LIG1, AMZ2P2, CLCNKB, CTD-2008P7.6, PRSS53, IGSF9, NEFHP1, ELOA3BP, UNC5A, VPS16, TBC1D3P1, LOXHD1, C2orf78, TBC1D3G, PPP1R2C, WNK2, NBPF1, CACNA1A, TEX55, XXBAC-BCX105G6.12, SPATA31D4, FBXO39,
AC130709.1, ALMS1, CPA3, CCDC54, STK32C, RP11-632K20.6, RP11-823P9.3, ARL10, HOXB3, OSM, CST13P, C2CD3, RP11-488L18.3, ADAM6, SPATA31F1, PRSS37, NPIPA1, TCF20, GOLGA8G, ZFYVE27, ADGRG5, CCDC171, RP11-12A20.6, TRIM42, U51561.1,
GARIN5B, RP11-797H7.1, NPIPB4, NSUN4, WDR90, PRM1, RP11-281O15.7, RNF133, LIMS2, RP11-114H24.2, DRICH1, RP11-566K19.5, PRM2, CLDN20, RP11-274B21.2, TBC1D3F, FCHO1, AL136097.1, CCDC187, LINC01347, MUC4, GATA2, TMEM31, LRRC37A9P, FRMD7,
RP11-294C11.11, BPIFA3, PKD1P1, TXNDC2, TLE2, RP11-392E22.9, AC069513.1, PDLIM1P4, RP11-5A19.5, TBC1D19, RNF148, GARIN3, DUSP21, PHOX2A, SPATA31F2P, AGO2, PEAK3, GUSBP9, SPATA31D3, RP11-98J23.1, HSFY2, GOLGA6A, TMCO5B, HLA-V, AC079753.4,
RP11-1212A22.1, NFYA, RP11-974F13.5, WASH5P, RP13-254B10.1, INPPL1, GTF2IP12, ZNF200, FAM27E3, RP11-1379J22.7, MROH7, TLCD3A, GOLGA2P9, CAPZA3, RP11-266L9.3, GPRIN1, NPHS2, CSMD2, PKD1, FAM222B, RP11-726G1.1, SPATA3, FAM187B, FAM186A, RAB31,
TNP1, RP11-497H16.5, HSFY1, HLA-F, TBATA, SRCAP, GARIN6, RNASEH1P2, CEP63, CPAP, SEPTIN4, FAM201B, ANTXRL, INHA, RP11-91K8.4, FAM90A1, RP11-24M17.5, YDJC, AC018442.1, HMCN2, HSFY1P1, DPRXP4, NPIPB7, ELOA2, LRTM3,
SPATA31A3, RHEX, FNDC8, RP11-384K6.6, ACTL7A, LRRC37A17P, CSAD, CLCNKA, RP11-527L4.9, DPP9, ZC3H11D, DCDC2C, AKNAD1, NOXA1, LRRC37A3, RP5-860F19.8, LRRC37A11P, PRSS58, GOLGA6C, AREL1, SOX30, RP11-476B13.2, RHOG, PRPH, IL4,
RP11-798K23.3, AKAP3, AC138969.4, BAHCC1, AC013429.5, SPATA31C2, RP11-526D8.7, C21orf140, AC006539.3, ENAM, PNPLA1, SPATA31A1, SPATA31C1, SPPL2C, CDH24, GOLGA6D, TTLL12, LRRC37A4P, RFLNB, CTD-2021A8.2, DNAJB8, RP11-403F21.4, RP11-1109M24.13, TBC1D29P, SPATA31D5P,
MROH5, RNF25, TBC1D26, RNF151, UBQLNL, RP11-958N24.1, RGPD3, ETNK2, CYP4F12, FLYWCH1, C16orf78, CTAGE1, TCN1, TPPP2, CTD-2021A8.3, CELSR3, OTOG, C21orf58, ERICH2, NTN3, GARIN2, CLEC18B, CALR3, HTR1DP1
